Organism: Bos taurus
Source: Gene Ontology annotations
Aspect: biological process
Evidence codes: IBA biological aspect of ancestor; IEA electronic annotation; ISS sequence or structural similarity

Genes annotated directly (11):
- FBXL17 (F-box and leucine rich repeat protein 17): involved in, IBA; IEA
- FBXO38 (F-box protein 38): involved in, IEA; IBA
- FBXL2 (F-box and leucine rich repeat protein 2): involved in, ISS; IBA; IEA
- FBXO48 (F-box protein 48): involved in, IBA; IEA
- FBXO3 (F-box protein 3): involved in, ISS; IEA
- FBXO9 (F-box protein 9): involved in, IEA; ISS; IBA
- FBXO4 (F-box protein 4): involved in, IEA; ISS; IBA
- CCNF (cyclin F): involved in, ISS
- FBXW7 (F-box and WD repeat domain containing 7): involved in, ISS; IBA; IEA; ISS PMID:21953459
- FBXL18 (F-box and leucine rich repeat protein 18): involved in, IEA; IBA
- FBXL5 (F-box and leucine rich repeat protein 5): involved in, IEA; ISS; IBA

Genes annotated directly: involved in, IBA (16):
- AMN1 (antagonist of mitotic exit network 1 homolog)
- DMAC2 (distal membrane arm assembly component 2)
- F1MKA7
- FBXL12 (F-box and leucine rich repeat protein 12)
- FBXL14 (F-box and leucine rich repeat protein 14)
- FBXL20 (F-box and leucine rich repeat protein 20)
- FBXL21 (F-box and leucine rich repeat protein 21)
- FBXL22 (F-box and leucine rich repeat protein 22)
- FBXL4 (F-box and leucine rich repeat protein 4)
- FBXL6 (F-box and leucine rich repeat protein 6)
- FBXL8 (F-box and leucine rich repeat protein 8)
- FBXO39 (F-box protein 39)
- LOC112448833 (S-phase kinase-associated protein 1-like)
- LOC508086 (F-box only protein 27)
- LOC786995 (F-box only protein 27-like)
- NCCRP1 (NCCRP1, F-box associated domain containing)

Genes annotated directly: involved in, IEA (11):
RBX1, FBXW5, FBXW11, FBXL7, LOC112446327, FBXL3, KIF14, BTRC, FBXO42, FBXO46, CUL1

Genes annotated directly: involved in, ISS; IBA (4):
- FBXL15 (F-box and leucine rich repeat protein 15)
- SKP1 (S-phase kinase associated protein 1)
- FBXO2 (F-box protein 2)
- FBXO6 (F-box protein 6)

GO term: SCF-dependent proteasomal ubiquitin-dependent protein catabolic process
The chemical reactions and pathways resulting in the breakdown of a protein or peptide by hydrolysis of its peptide bonds, initiated by the covalent attachment of ubiquitin, with ubiquitin-protein ligation catalyzed by an SCF (Skp1/Cul1/F-box protein) complex, and mediated by the proteasome.
Identifier: GO:0031146
Synonyms: SCF-dependent proteasomal ubiquitin-dependent protein breakdown; SCF-dependent proteasomal ubiquitin-dependent protein catabolism; SCF-dependent proteasomal ubiquitin-dependent protein degradation
Parent terms: is a proteasome-mediated ubiquitin-dependent protein catabolic process
